Organism: Macaca mulatta
Source: Gene Ontology annotations
Aspect: biological process
Evidence codes: IBA biological aspect of ancestor; IEA electronic annotation

Genes annotated directly (4):
- CENPI (centromere protein I): involved in, IEA; IBA
- KNSTRN (kinetochore localized astrin (SPAG5) binding protein): involved in, IBA; IEA
- ZW10 (zw10 kinetochore protein): involved in, IBA; IEA
- ZWINT (ZW10 interacting kinetochore protein): involved in, IBA; IEA

Genes annotated directly: involved in, IEA (11):
ESPL1, INO80, NIPBL, NSL1, PLK1, SKA1, SKA2, SKA3, SPAG5, WAPL, ZNF207

Genes annotated directly: involved in, IBA (4):
KNTC1 MIS12 NCAPG2 TUBG2

Further genes annotated to more specific terms (105):
MISP CCDC61 KIF23 KIF22 LSM14A TEX14 NCAPG SMC2 CHMP5 CEP192 BOD1 MAPRE1 RANGRF STAG2 A0A5F8A6J7 ARHGEF10 CHEK2 PRICKLE1 CHAMP1 CHMP4B SPICE1 PSRC1 ANKRD53 WRAP73 KIF18A
CHMP2A SOX7 EML4 MAD1L1 VPS4B NCAPD3 PRC1 KIF2A MZT1 CLASP2 NDC80 CHMP4A PHF13 ABRAXAS1 SPDL1 RAB11A CHMP6 AURKB SMC3 RACGAP1 CENPC TTK TTN SNTB2 NUF2
NUSAP1 KANSL3 BECN1 DCTN2 PIBF1 CDT1 TPX2 MAP9 CENPA KATNB1 DIS3L2 NUP62 AKAP8L NCAPH KIF2C EML3 CHMP3 CHMP1B NCAPD2 UHRF1 KIF18B CUL3 KIF11 CCNB1 H3Y1
KIF14 STAG1 ABRAXAS2 GOLGA2 KIF3B CDC23 NCAPH2 KIF4B RHOA KIF4A CLASP1 SMC4 A0A1D5QK65 CHMP4C TM9SF1 SMC1A RRS1 CHMP7 AAAS NUDC CDCA8 CCDC66 H3-3B KANSL1 CENPE
KIFC1 CHMP2B KPNB1 VPS4A AKAP8

GO term: mitotic sister chromatid segregation
The cell cycle process in which replicated homologous chromosomes are organized and then physically separated and apportioned to two sets during the mitotic cell cycle. Each replicated chromosome, composed of two sister chromatids, aligns at the cell equator, paired with its homologous partner. One homolog of each morphologic type goes into each of the resulting chromosome sets.
Identifier: GO:0000070
Synonyms: mitotic chromosome segregation
Parent terms: is a sister chromatid segregation; is a mitotic cell cycle process; part of mitotic nuclear division
Child terms with annotated genes: mitotic spindle elongation (6); mitotic chromosome condensation (12); mitotic chromosome movement towards spindle pole (5); mitotic metaphase chromosome alignment (59); mitotic sister chromatid separation (3); mitotic spindle assembly (42)
